Organism: Saccharomyces cerevisiae S288C
Source: Saccharomyces Genome Database phenotype annotations

Genes whose perturbation gives this phenotype (1):
- DPP1 (bifunctional diacylglycerol diphosphate phosphatase/phosphatidate phosphatase): null, classical genetics PMID:9452443

Phenotype: chemical compound accumulation: increased (1,2-diacyl-sn-glycerol 3-diphosphate(3-))
Parent terms: is a chemical compound accumulation: increased
